# 3-demethylubiquinol 3-O-methyltransferase activity

Organism: Arabidopsis thaliana
Source: Gene Ontology annotations
Aspect: molecular function
Evidence codes: IEA electronic annotation

Catalysis of the reaction: a 3-demethylubiquinol + S-adenosyl-L-methionine = a ubiquinol + S-adenosyl-L-homocysteine + H+.

Genes annotated directly (1):
- COQ3 (coenzyme Q 3): enables, IEA

Identifier: GO:0061542
Synonyms: 3-demethylubiquinol-n 3-O-methyltransferase activity
Parent terms: is a O-methyltransferase activity; is a S-adenosylmethionine-dependent methyltransferase activity
